microRNA set: GO0035240 dopamine binding
Species: Homo sapiens
Database: miEAA, miRWalk GO mature

microRNAs (6):
hsa-miR-26b-5p hsa-let-7d hsa-miR-504-5p hsa-miR-335-5p hsa-miR-148b-3p hsa-miR-124-3p
